# ureteral vasculature

Organism: Mus musculus
Source: Alliance of Genome Resources curated wild-type expression
Aspect: anatomical structure

Genes expressed here (14):
- Aqp1 (aquaporin 1): (TS23, immunohistochemistry)
- Cd34 (CD34 antigen): (TS21, RNA in situ)
- Dll4 (delta like canonical Notch ligand 4): (TS26, RNA in situ) PMID:35103284; (TS20, RNA in situ) PMID:35103284; 2 more
- Egr1 (early growth response 1): (TS23, RNA in situ)
- Emcn (endomucin): (TS26, immunohistochemistry) PMID:32179912
- Heyl (hairy/enhancer-of-split related with YRPW motif-like): (TS23, RNA in situ)
- Itgb5 (integrin beta 5): (TS21, RNA in situ) PMID:11936189
- Jag1 (jagged 1): (TS23, RNA in situ)
- Jag2 (jagged 2): (TS24, RNA in situ) PMID:35103284; (TS22, RNA in situ) PMID:35103284; 2 more
- Notch1 (notch 1): (TS24, RNA in situ) PMID:35103284
- Ptch1 (patched 1): (TS28, RNA in situ)
- Rgs5 (regulator of G-protein signaling 5): (TS23, RNA in situ)
- Sema5a (sema domain, seven thrombospondin repeats (type 1 and type 1-like), transmembrane domain (TM) and short cytoplasmic domain, (semaphorin) 5A): (TS23, RNA in situ)
- Sox7 (SRY (sex determining region Y)-box 7): (TS23, RNA in situ)

Identifier: EMAPA:30850
Parent terms: part of ureter; part of developing vasculature of urinary system
